Regulator: SIX2 (SIX homeobox 2)
Species: Homo sapiens
Database: RegNetwork

Targets (4):
TLE5 TLE1 EYA3 EYA1
